# MRPL13

Organism: Homo sapiens
Source: Enrichr library BioPlex 2017
Set type: proteins that physically interact with the named protein or belong to its complex
Resource: http://bioplex.hms.harvard.edu/

Genes (22):
- ZC3H3 (zinc finger CCCH-type containing 3)
- RPL13 (ribosomal protein L13)
- RPL7 (ribosomal protein L7)
- MRPL39 (mitochondrial ribosomal protein L39)
- MRPL42 (mitochondrial ribosomal protein L42)
- MRPL41 (mitochondrial ribosomal protein L41)
- MRPL50 (mitochondrial ribosomal protein L50)
- MRPL10 (mitochondrial ribosomal protein L10)
- RPL6 (ribosomal protein L6)
- RPL18 (ribosomal protein L18)
- MRPL28 (mitochondrial ribosomal protein L28)
- HNRNPA1 (heterogeneous nuclear ribonucleoprotein A1)
- ZNF324B (zinc finger protein 324B)
- RPS8 (ribosomal protein S8)
- MRPL47 (mitochondrial ribosomal protein L47)
- MRPL35 (mitochondrial ribosomal protein L35)
- MRPS30 (mitochondrial ribosomal protein S30)
- MRPL4 (mitochondrial ribosomal protein L4)
- MRPL37 (mitochondrial ribosomal protein L37)
- PPAN (peter pan homolog)
- MRPL12 (mitochondrial ribosomal protein L12)
- PDGFB (platelet derived growth factor subunit B)
